Organism: Saccharomyces cerevisiae S288C
Source: Saccharomyces Genome Database phenotype annotations

Genes whose perturbation gives this phenotype (9):
- MET18 (Met18p): reduction of function, classical genetics, 360-nm UV (0.6KJ/m2), little or no nicking of cross-linked DNA PMID:6752694
- RAD1 (ssDNA endodeoxyribonuclease RAD1): reduction of function, classical genetics, 360-nm UV (0.1KJ/m2), little or no nicking of cross-linked DNA PMID:6752694
- RAD10 (DNA repair protein RAD10): reduction of function, classical genetics, 360-nm UV (0.1KJ/m2), little or no nicking of cross-linked DNA PMID:6752694
- RAD14 (DNA repair protein RAD14): reduction of function, classical genetics, 360-nm UV (0.6KJ/m2), substantial nicking of cross-linked DNA PMID:6752694
- RAD16 (DNA repair protein RAD16): reduction of function, classical genetics, 360-nm UV (0.3KJ/m2), as proficient as RAD+ in nicking cross-linked DNA PMID:6752694
- RAD2 (ssDNA endodeoxyribonuclease RAD2): reduction of function, classical genetics, 360-nm UV (0.1KJ/m2), little or no nicking of cross-linked DNA PMID:6752694
- RAD3 (TFIIH/NER complex ATP-dependent 5'-3' DNA helicase subunit RAD3): reduction of function, classical genetics, 360-nm UV (0.1KJ/m2), little or no nicking of cross-linked DNA PMID:6752694
- RAD4 (Rad4p): reduction of function, classical genetics, 360-nm UV (0.2KJ/m2), little or no nicking of cross-linked DNA PMID:6752694
- RAD6 (E2 ubiquitin-conjugating protein RAD6): reduction of function, classical genetics, 360-nm UV (0.1KJ/m2) PMID:6752694

Phenotype: UV resistance: decreased (trioxsalen)
Parent terms: is a UV resistance: decreased
